Poliovirus type 2 strain W-2: curated Gene Ontology annotations
Source: UniProt-GOA
Evidence codes: ISS sequence or structural similarity

positive stranded viral RNA replication (biological process, GO:0039690)
- P23069 (Genome polyprotein): involved in, ISS

symbiont-mediated activation of host autophagy (biological process, GO:0039520)
- P23069: involved in, ISS

symbiont-mediated suppression of host mRNA export from nucleus (biological process, GO:0039522)
- P23069: involved in, ISS

symbiont-mediated suppression of host translation initiation (biological process, GO:0039606)
- P23069: involved in, ISS

ribonucleoside triphosphate phosphatase activity (molecular function, GO:0017111)
- P23069: enables, ISS

host cell cytoplasm (cellular component, GO:0030430)
- P23069: located in, ISS

host cell nucleus (cellular component, GO:0042025)
- P23069: located in, ISS
